Gene list: GRK6
Species: Homo sapiens
Database: Harmonizome dataset Pathway Commons Protein-Protein Interactions
Description: G protein-coupled receptor kinase 6. This gene encodes a member of the guanine nucleotide-binding protein (G protein)-coupled receptor kinase subfamily of the Ser/Thr protein kinase family. The protein phosphorylates the activated forms of G protein-coupled receptors thus initiating their deactivation. Several transcript variants encoding different isoforms have been described for this gene. [provided by RefSeq, Jul 2008] (NCBI Entrez Gene Database, 2870)
Link: http://www.ncbi.nlm.nih.gov/gene/2870
Set type: interacting protein
Association: protein-protein associations from low-throughput or high-throughput protein-protein interaction data
Measurement: association by data aggregation

Genes (139):
- ADORA1 (adenosine A1 receptor)
- ADORA3 (adenosine A3 receptor)
- ADRA2B (adrenoceptor alpha 2B)
- ADRA2C (adrenoceptor alpha 2C)
- ADRB1 (adrenoceptor beta 1)
- ADRB2 (adrenoceptor beta 2)
- ADRB3 (adrenoceptor beta 3)
- AGT (angiotensinogen)
- AGTR1 (angiotensin II receptor type 1)
- BDKRB1 (bradykinin receptor B1)
- BDKRB2 (bradykinin receptor B2)
- C5AR1 (complement C5a receptor 1)
- CCL11 (C-C motif chemokine ligand 11)
- CCL13 (C-C motif chemokine ligand 13)
- CCL18 (C-C motif chemokine ligand 18)
- CCL2 (C-C motif chemokine ligand 2)
- CCL20 (C-C motif chemokine ligand 20)
- CCL21 (C-C motif chemokine ligand 21)
- CCL22 (C-C motif chemokine ligand 22)
- CCL26 (C-C motif chemokine ligand 26)
- CCL27 (C-C motif chemokine ligand 27)
- CCL3 (C-C motif chemokine ligand 3)
- CCL3L1 (C-C motif chemokine ligand 3 like 1)
- CCL4 (C-C motif chemokine ligand 4)
- CCL4L1 (C-C motif chemokine ligand 4 like 1)
- CCL5 (C-C motif chemokine ligand 5)
- CCL7 (C-C motif chemokine ligand 7)
- CCL8 (C-C motif chemokine ligand 8)
- CCR1 (C-C motif chemokine receptor 1)
- CCR10 (C-C motif chemokine receptor 10)
- CCR2 (C-C motif chemokine receptor 2)
- CCR3 (C-C motif chemokine receptor 3)
- CCR4 (C-C motif chemokine receptor 4)
- CCR5 (C-C motif chemokine receptor 5)
- CCR6 (C-C motif chemokine receptor 6)
- CCR7 (C-C motif chemokine receptor 7)
- CCR8 (C-C motif chemokine receptor 8)
- CCR9 (C-C motif chemokine receptor 9)
- CCRL2 (C-C motif chemokine receptor like 2)
- CHRM1 (cholinergic receptor muscarinic 1)
- CHRM2 (cholinergic receptor muscarinic 2)
- CHRM3 (cholinergic receptor muscarinic 3)
- CHRM4 (cholinergic receptor muscarinic 4)
- CHRM5 (cholinergic receptor muscarinic 5)
- CX3CL1 (C-X3-C motif chemokine ligand 1)
- CX3CR1 (C-X3-C motif chemokine receptor 1)
- CXCL10 (C-X-C motif chemokine ligand 10)
- CXCL12 (C-X-C motif chemokine ligand 12)
- CXCR1 (C-X-C motif chemokine receptor 1)
- CXCR2 (C-X-C motif chemokine receptor 2)
- CXCR3 (C-X-C motif chemokine receptor 3)
- CXCR4 (C-X-C motif chemokine receptor 4)
- CXCR5 (C-X-C motif chemokine receptor 5)
- CXCR6 (C-X-C motif chemokine receptor 6)
- DDB1 (damage specific DNA binding protein 1)
- DRD2 (dopamine receptor D2)
- DRD4 (dopamine receptor D4)
- EDNRA (endothelin receptor type A)
- EDNRB (endothelin receptor type B)
- FPR1 (formyl peptide receptor 1)
- FPR3 (formyl peptide receptor 3)
- FSHR (follicle stimulating hormone receptor)
- GIT1 (GIT ArfGAP 1)
- GNA11 (G protein subunit alpha 11)
- GNA14 (G protein subunit alpha 14)
- GNA15 (G protein subunit alpha 15)
- GNAI1 (G protein subunit alpha i1)
- GNAI2 (G protein subunit alpha i2)
- GNAI3 (G protein subunit alpha i3)
- GNAL (G protein subunit alpha L)
- GNAO1 (G protein subunit alpha o1)
- GNAQ (G protein subunit alpha q)
- GNB1 (G protein subunit beta 1)
- GNB2 (G protein subunit beta 2)
- GNB3 (G protein subunit beta 3)
- GNB4 (G protein subunit beta 4)
- GNB5 (G protein subunit beta 5)
- GNG10 (G protein subunit gamma 10)
- GNG11 (G protein subunit gamma 11)
- GNG12 (G protein subunit gamma 12)
- GNG13 (G protein subunit gamma 13)
- GNG2 (G protein subunit gamma 2)
- GNG3 (G protein subunit gamma 3)
- GNG4 (G protein subunit gamma 4)
- GNG5 (G protein subunit gamma 5)
- GNG7 (G protein subunit gamma 7)
- GNG8 (G protein subunit gamma 8)
- GNGT1 (G protein subunit gamma transducin 1)
- GNGT2 (G protein subunit gamma transducin 2)
- GNRHR (gonadotropin releasing hormone receptor)
- GRM1 (glutamate metabotropic receptor 1)
- GRM2 (glutamate metabotropic receptor 2)
- GRM3 (glutamate metabotropic receptor 3)
- GRM4 (glutamate metabotropic receptor 4)
- GRM5 (glutamate metabotropic receptor 5)
- GRM6 (glutamate metabotropic receptor 6)
- GRM7 (glutamate metabotropic receptor 7)
- GRM8 (glutamate metabotropic receptor 8)
- HRH2 (histamine receptor H2)
- HSP90AA1 (heat shock protein 90 alpha family class A member 1)
- HSP90AB1 (heat shock protein 90 alpha family class B member 1)
- HTR1A (5-hydroxytryptamine receptor 1A)
- HTR1B (5-hydroxytryptamine receptor 1B)
- HTR1D (5-hydroxytryptamine receptor 1D)
- HTR1E (5-hydroxytryptamine receptor 1E)
- HTR1F (5-hydroxytryptamine receptor 1F)
- HTR4 (5-hydroxytryptamine receptor 4)
- HTR5A (5-hydroxytryptamine receptor 5A)
- HTR6 (5-hydroxytryptamine receptor 6)
- HTR7 (5-hydroxytryptamine receptor 7)
- ITGA5 (integrin subunit alpha 5)
- KCNIP3 (potassium voltage-gated channel interacting protein 3)
- LTB4R (leukotriene B4 receptor)
- LTB4R2 (leukotriene B4 receptor 2)
- MAX (MYC associated transcriptional regulator X)
- MLF1 (myeloid leukemia factor 1)
- MLF2 (myeloid leukemia factor 2)
- MMS19 (MMS19 cytosolic iron-sulfur assembly component)
- NHERF1 (NHERF family PDZ scaffold protein 1)
- OPRD1 (opioid receptor delta 1)
- OPRK1 (opioid receptor kappa 1)
- OPRL1 (opioid related nociceptin receptor 1)
- OPRM1 (opioid receptor mu 1)
- PF4 (platelet factor 4)
- PF4V1 (platelet factor 4 variant 1)
- PRSS23 (serine protease 23)
- RCVRN (recoverin)
- RHO (rhodopsin)
- SNCA (synuclein alpha)
- SNCB (synuclein beta)
- SNCG (synuclein gamma)
- SSTR1 (somatostatin receptor 1)
- SSTR2 (somatostatin receptor 2)
- SSTR3 (somatostatin receptor 3)
- SSTR4 (somatostatin receptor 4)
- SSTR5 (somatostatin receptor 5)
- TBXA2R (thromboxane A2 receptor)
- UBC (ubiquitin C)
- XCR1 (X-C motif chemokine receptor 1)
